Gene set: GMPPB-related  limb-girdle muscular dystrophy R19 ORPHA:363623
Species: Homo sapiens
Database: Enrichr library Orphanet Augmented 2021
Set type: genes associated with a disease
Resource: http://www.orphadata.org/

Genes (101):
- ARFGAP1 (ARF GTPase activating protein 1)
- ZNHIT2 (zinc finger HIT-type containing 2)
- APRT (adenine phosphoribosyltransferase)
- AMDHD2 (amidohydrolase domain containing 2)
- SIVA1 (SIVA1 apoptosis inducing factor)
- TBL3 (transducin beta like 3)
- RHOT2 (ras homolog family member T2)
- RBM42 (RNA binding motif protein 42)
- SDF4 (stromal cell derived factor 4)
- GFER (growth factor, augmenter of liver regeneration)
- OGFOD2 (2-oxoglutarate and iron dependent oxygenase domain containing 2)
- E4F1 (E4F transcription factor 1)
- NOC4L (nucleolar complex associated 4 homolog)
- TARBP2 (TARBP2 subunit of RISC loading complex)
- FAM174C (family with sequence similarity 174 member C)
- GFUS (GDP-L-fucose synthase)
- MOGS (mannosyl-oligosaccharide glucosidase)
- DUS1L (dihydrouridine synthase 1 like)
- UBE2J2 (ubiquitin conjugating enzyme E2 J2)
- WDR18 (WD repeat domain 18)
- HGS (hepatocyte growth factor-regulated tyrosine kinase substrate)
- MYDGF (myeloid derived growth factor)
- SEC61A1 (SEC61 translocon subunit alpha 1)
- DDX49 (DEAD-box helicase 49)
- DDX54 (DEAD-box helicase 54)
- TELO2 (telomere maintenance 2)
- CLPP (caseinolytic mitochondrial matrix peptidase proteolytic subunit)
- TRMT61A (tRNA methyltransferase 61A)
- LMF2 (lipase maturation factor 2)
- ABCB8 (ATP binding cassette subfamily B member 8)
- HM13 (histocompatibility minor 13)
- PYCR3 (pyrroline-5-carboxylate reductase 3)
- INTS5 (integrator complex subunit 5)
- ATG101 (autophagy related 101)
- TSSC4 (tumor suppressing subtransferable candidate 4)
- LRRC14 (leucine rich repeat containing 14)
- YIPF2 (Yip1 domain family member 2)
- COPE (coat protein complex I subunit epsilon)
- TMEM208 (transmembrane protein 208)
- ARMC6 (armadillo repeat containing 6)
- CCDC137 (coiled-coil domain containing 137)
- DUS3L (dihydrouridine synthase 3 like)
- GMPPA (GDP-mannose pyrophosphorylase A)
- OGFOD3 (2-oxoglutarate and iron dependent oxygenase domain containing 3)
- B4GALT7 (beta-1,4-galactosyltransferase 7)
- IFRD2 (interferon related developmental regulator 2)
- SSNA1 (SS nuclear autoantigen 1)
- TRABD (TraB domain containing)
- PUF60 (poly(U) binding splicing factor 60)
- BRMS1 (BRMS1 transcriptional repressor and anoikis regulator)
- LMAN2 (lectin, mannose binding 2)
- TUT1 (terminal uridylyl transferase 1, U6 snRNA-specific)
- CTU2 (cytosolic thiouridylase subunit 2)
- ADPRS (ADP-ribosylserine hydrolase)
- GPAA1 (glycosylphosphatidylinositol anchor attachment 1)
- SLC52A2 (solute carrier family 52 member 2)
- RRP7A (ribosomal RNA processing 7 homolog A)
- NUBP2 (NUBP iron-sulfur cluster assembly factor 2, cytosolic)
- FAAP100 (FA core complex associated protein 100)
- TMEM161A (transmembrane protein 161A)
- SCYL1 (SCY1 like pseudokinase 1)
- APEH (acylaminoacyl-peptide hydrolase)
- CRELD2 (CRELD disulfide isomerase 2)
- FBXL6 (F-box and leucine rich repeat protein 6)
- FPGS (folylpolyglutamate synthase)
- RNF126 (ring finger protein 126)
- RHBDD3 (rhomboid domain containing 3)
- DDX56 (DEAD-box helicase 56)
- TMED9 (transmembrane p24 trafficking protein 9)
- RPUSD1 (RNA pseudouridine synthase domain containing 1)
- TMEM115 (transmembrane protein 115)
- SURF4 (surfeit 4)
- TIMM13 (translocase of inner mitochondrial membrane 13)
- GMPPB (GDP-mannose pyrophosphorylase B)
- SDF2L1 (stromal cell derived factor 2 like 1)
- NCAPH2 (non-SMC condensin II complex subunit H2)
- SLC38A10 (solute carrier family 38 member 10)
- ARFIP2 (ARF interacting protein 2)
- WDR24 (WD repeat domain 24)
- NUDT22 (nudix hydrolase 22)
- NCLN (nicalin)
- RABEP2 (rabaptin, RAB GTPase binding effector protein 2)
- ATAD3A (ATPase family AAA domain containing 3A)
- JMJD4 (jumonji domain containing 4)
- CYB561D2 (cytochrome b561 family member D2)
- THAP7 (THAP domain containing 7)
- YIF1A (Yip1 interacting factor homolog A, membrane trafficking protein)
- INTS11 (integrator complex subunit 11)
- FASTK (Fas activated serine/threonine kinase)
- GRWD1 (glutamate rich WD repeat containing 1)
- ADRM1 (ADRM1 26S proteasome ubiquitin receptor)
- TRMT2A (tRNA methyltransferase 2A)
- SIRT6 (sirtuin 6)
- RASSF7 (Ras association domain family member 7)
- RCE1 (Ras converting CAAX endopeptidase 1)
- TPRA1 (transmembrane protein adipocyte associated 1)
- ADCK5 (aarF domain containing kinase 5)
- PUSL1 (pseudouridine synthase like 1)
- CIAO3 (cytosolic iron-sulfur assembly component 3)
- HACL2 (2-hydroxyacyl-CoA lyase 2)
- TEDC1 (tubulin epsilon and delta complex 1)
